# ERF (ETS2 repressor factor)

Organism: Homo sapiens
Source: TFLink, small-scale evidence

Targets (4):
- PRL (prolactin): inferred by curator [TRRUST]; PMID 9822660, 29087512
- UTRN (utrophin): chromatin immunoprecipitation assay, inferred by curator [GTRD, TRRUST]; PMID 29087512, 17507653, 27924024
- PBX1 (PBX homeobox 1): inferred by curator [TRRUST]; PMID 9822660, 29087512
- ETS2 (ETS proto-oncogene 2, transcription factor): inferred by curator [FANTOM4_via_DoRothEA, TRRUST]; PMID 7588608, 29087512, 20211142
